Organism: Saccharomyces cerevisiae S288C
Source: Saccharomyces Genome Database phenotype annotations

Genes whose perturbation gives this phenotype (2):
- ADK1 (adenylate kinase ADK1): null, classical genetics PMID:18433446
- URE2 (glutathione peroxidase): null, classical genetics, Increased accumulation at 15 h time point PMID:34152451

Phenotype: chemical compound accumulation: increased (adenosine 5'-monophosphate)
Parent terms: is a chemical compound accumulation: increased
